FRENTIZOLE
Homo sapiens, Harmonizome dataset DGIdb Drug Targets 2026

Link: https://dgidb.org/results?searchType=drug&searchTerms=FRENTIZOLE
Set type: drug
Association: protein-drug associations by data aggregation and curation
Measurement: association by data aggregation

Genes (7):
NFKB2, RELA, NFKB1, SMN2, SMN1, RAB9A, AR
